GO term: AP-type membrane coat adaptor complex
Species: Rattus norvegicus
Database: Gene Ontology annotations
Description: Any of several heterotetrameric complexes that link clathrin (or another coat-forming molecule, as hypothesized for AP-3 and AP-4) to a membrane surface; they are found on coated pits and coated vesicles, and mediate sorting of cargo proteins into vesicles. Each AP complex contains two large (a beta and one of either an alpha, gamma, delta, or epsilon) subunits (110-130 kDa), a medium (mu) subunit (approximately 50 kDa), and a small (sigma) subunit (15-20 kDa).
Identifier: GO:0030119
Parent terms: is a membrane protein complex; part of membrane coat
Child terms with annotated genes: AP-3 adaptor complex (14); AP-4 adaptor complex (5); clathrin adaptor complex (29); AP-5 adaptor complex (1)
Aspect: cellular component
Evidence codes: IBA biological aspect of ancestor; IEA electronic annotation; ISO sequence orthology; ISS sequence or structural similarity; TAS traceable author statement

Genes annotated directly (4):
- Ap2b1 (adaptor related protein complex 2 subunit beta 1): part of, TAS PMID:8262066
- Ap5b1 (adaptor related protein complex 5 subunit beta 1): part of, ISS; IBA; IEA; ISO
- Ap5m1 (adaptor related protein complex 5 subunit mu 1): part of, ISS; IBA; ISO
- Ap5s1 (adaptor related protein complex 5 subunit sigma 1): part of, IEA; ISO

Further genes annotated to more specific terms (43):
Ston1, Ap2a2, Eps15, Vps16, Lrrn3, Ap2m1, Ap5z1, Vps39, Tbc1d5, Vps41, Ap3d1, Ap4s1, Sgip1, Btbd8, Ap1g2, Ap1g1, Fcho1, ENSRNOG00000062839, Slc18a3, Ap1s3, Ap4e1, Ap4m1, Vps33a, Ap1b1, Vps18,
Ap4b1, Ap3b1, Ston2, Ap3s1, Ap2s1, Ap1m1, Ap3b2, Vps11, Ap1m2, Ap1s1, Ap3m1, Ap3m2, Tepsin, Ap2a1, Ap1s2, Aftph, Clba1, Ap3s2
